Organism: Danio rerio
Source: Gene Ontology annotations
Aspect: cellular component
Evidence codes: IBA biological aspect of ancestor; IEA electronic annotation

Genes annotated directly: is active in, IBA (48):
- pclob (piccolo presynaptic cytomatrix protein b)
- tenm4 (teneurin transmembrane protein 4)
- slitrk1 (SLIT and NTRK like family member 1)
- si:dkeyp-9d4.3 (si:dkeyp-9d4.3)
- si:dkeyp-74b6.2 (si:dkeyp-74b6.2)
- asic1c (acid-sensing (proton-gated) ion channel 1c)
- slitrk2 (SLIT and NTRK-like family, member 2)
- efnb3a (ephrin B3a)
- srgap2 (SLIT-ROBO Rho GTPase activating protein 2)
- prrt1 (proline-rich transmembrane protein 1)
- lrrc4.2 (leucine rich repeat containing 4.2)
- rimbp2b (RIMS binding protein 2b)
- lrrc4bb (leucine rich repeat containing 4Bb)
- sema3ab (sema domain, immunoglobulin domain (Ig), short basic domain, secreted, (semaphorin) 3Ab)
- sema3aa (sema domain, immunoglobulin domain (Ig), short basic domain, secreted, (semaphorin) 3Aa)
- lrrc4.1 (leucine rich repeat containing 4.1)
- arhgap33 (Rho GTPase activating protein 33)
- gripap1 (GRIP1 associated protein 1)
- lrrc4cb (leucine rich repeat containing 4C, genome duplicate b)
- arhgap32b (Rho GTPase activating protein 32b)
- arhgap32a (Rho GTPase activating protein 32a)
- pcdh7b (protocadherin 7b)
- dbnlb (drebrin like b)
- tenm1 (teneurin transmembrane protein 1)
- dgkzb (diacylglycerol kinase, zeta b)
- bcr (BCR activator of RhoGEF and GTPase)
- cnksr2b (connector enhancer of kinase suppressor of Ras 2b)
- cttnbp2 (cortactin binding protein 2)
- dlgap1a (DLG associated protein 1a)
- lrrc4ba (leucine rich repeat containing 4Ba)
- efnb2a (ephrin B2a)
- dgki (diacylglycerol kinase, iota)
- tenm3 (teneurin transmembrane protein 3)
- cbln12 (cerebellin 12)
- sh3gl1b (SH3-domain GRB2-like 1b)
- dlgap1b (DLG associated protein 1b)
- gsk3ba (glycogen synthase kinase 3 beta, genome duplicate a)
- asic1a (acid sensing ion channel subunit 1a)
- bsnb (bassoon (presynaptic cytomatrix protein) b)
- gsk3bb (glycogen synthase kinase 3 beta, genome duplicate b)
- slitrk4 (SLIT and NTRK-like family, member 4)
- si:dkey-40c11.2 (si:dkey-40c11.2)
- caly (calcyon neuron specific vesicular protein)
- dgkza (diacylglycerol kinase, zeta a)
- tanc1a (tetratricopeptide repeat, ankyrin repeat and coiled-coil containing 1a)
- pcdh7a (protocadherin 7a)
- anks1b (ankyrin repeat and sterile alpha motif domain containing 1B)
- traf6 (TNF receptor-associated factor 6)

Genes annotated directly: located in, IEA (5):
gsg1l, nrg3a, gsg1l2b, atp2b3a, atp2b2

GO term: glutamatergic synapse
A synapse that uses glutamate as a neurotransmitter.
Identifier: GO:0098978
Parent terms: is a synapse
